Organism: Homo sapiens
Source: Probes & Drugs

Targets (4):
- CA1 (carbonic anhydrase 1): biochemical pActivity 5.72
- CA12 (carbonic anhydrase 12): biochemical pActivity 8.4
- CA2 (carbonic anhydrase 2): biochemical pActivity 5.73
- CA9 (carbonic anhydrase 9): biochemical pActivity 7.6

Compound: PD128358
